Organism: Homo sapiens
Source: Enrichr library GWAS Catalog 2025
Set type: genes mapped to variants associated with a trait
Resource: https://www.ebi.ac.uk/gwas

Genes (27):
- ADAM28 (ADAM metallopeptidase domain 28)
- USP40 (ubiquitin specific peptidase 40)
- SEMA6D (semaphorin 6D)
- UGT1A1 (UDP glucuronosyltransferase family 1 member A1)
- HJURP (Holliday junction recognition protein)
- UGT1A8 (UDP glucuronosyltransferase family 1 member A8)
- UGT1A4 (UDP glucuronosyltransferase family 1 member A4)
- TBC1D22A (TBC1 domain family member 22A)
- HERC3 (HECT and RLD domain containing E3 ubiquitin protein ligase 3)
- TRPM8 (transient receptor potential cation channel subfamily M member 8)
- UGT1A10 (UDP glucuronosyltransferase family 1 member A10)
- ADAMDEC1 (ADAM like decysin 1)
- MROH2A (maestro heat like repeat family member 2A)
- SPP2 (secreted phosphoprotein 2)
- UGT1A6 (UDP glucuronosyltransferase family 1 member A6)
- IRF4 (interferon regulatory factor 4)
- PCNX1 (pecanex 1)
- UGT1A3 (UDP glucuronosyltransferase family 1 member A3)
- FAM13A (family with sequence similarity 13 member A)
- TENM4 (teneurin transmembrane protein 4)
- UGT1A9 (UDP glucuronosyltransferase family 1 member A9)
- GPRIN3 (GPRIN family member 3)
- UGT1A7 (UDP glucuronosyltransferase family 1 member A7)
- TIGD2 (tigger transposable element derived 2)
- ADAM7 (ADAM metallopeptidase domain 7)
- NAP1L5 (nucleosome assembly protein 1 like 5)
- UGT1A5 (UDP glucuronosyltransferase family 1 member A5)

Gene list: HAIR GREYING
